SKI (SKI proto-oncogene)
Homo sapiens, ChEA3 tissue library, lymphatic

Content: genes co-expressed with the factor in samples of this tissue

Co-expressed genes (300):
MLXIP SYNPO DMWD ZBTB4 SIN3B BCL9L NCOR2 PLEC WIZ TNRC18 RP11-958N24.1 SNED1 CIC BRD4 KLC1 ZCCHC14 LRP10 PRRC2B MEF2D KLHL21 ZNF865 MIDN ANKRD11 NR3C2 KDM6B
SRF ZNF469 DNAAF9 MECP2 RERE PKD1P1 NFIX FOSL1 PMP22 TLNRD1 CLCF1 ARHGAP23 AHNAK HABP4 CREBBP SAMD4A KMT2D ZFAND3 ABL1 ITPR3 FOSL2 TRIO PIP5K1C PLEKHA1 SH3PXD2B
PRRC2A MINK1 LTBP3 GABBR1 PRR12 POU6F1 PHF2 ESAM TGFB1I1 RAI1 TMEM127 SAV1 UBR4 LAMP1 ARHGEF15 SETD1A ECE1 ZDHHC14 SBNO2 MTCL2 CDC42EP2 BICRA YBX3 PALM2AKAP2 TMEM185B
PNMA1 RAB11FIP3 ARPIN FGFR1 HGSNAT ERF TIMP2 MAPK7 CAPN2 PLAGL1 FLNA PLAT CCN1 SNX9 MYO9B MAPK3 KIF13A SPSB1 CYTH3 PRKAG2 PARVA TBC1D20 ZYX PLCD3 NFATC2
SH3GL1 MLLT1 KLF16 CREB5 TOB2 MAP3K11 EPN2 MAP3K3 GPR107 SAMD4B CRY2 PPARD PPP1R13L AGPAT3 LENG8 RILPL1 PNRC1 SOX10 KLF3 INO80 SETD1B GRK5 SCAF1 KLF9 TMEM165
MTMR10 HDAC5 KITLG KANK2 NFE2L1 UBE2H LOC440461 SNAI1 ANKLE2 TMEM131 GSK3A TRIM6 RUSC2 SLCO2A1 PIEZO1 NUMBL BRPF3 CSNK1E POGZ TPRG1L MARVELD1 NPHP3 ARL10 C11orf91 PHLDB2
KMT2B TPBG CDK17 SPEN ZSCAN18 SH3PXD2A RBSN C1QTNF4 DOCK6 PDLIM1P1 AFAP1 RGMA CCBE1 THBD SEMA6B SRRM2 JAM3 KDM3B ASXL1 KIRREL1 RABGAP1 RARA REXO1 PEAR1 TP53BP2
MYH9 LTBP4 PROCR CRTAP SIDT2 SEC16A SLC24A1 GGN LHX6 NECTIN2 SESTD1 TMEM184B MN1 TRIB1 CNKSR3 FSTL1 ZNF746 RAPGEF1 PDLIM4 MEF2A MMRN2 ARID5B XPO6 NFE2L2 ADGRL1
LMNA SSC5D BRSK2 TCF7L1 RASAL2 CDC42BPB CACTIN PXDC1 COBLL1 GTPBP2 GNA11 GATAD1 CITED2 SPPL3 MKNK2 TSC22D2 GPR4 CHSY1 ARHGEF17 B4GALT5 DEAF1 A3GALT2 TMEM43 TOR4A ASAP1
TEAD1 GNB1 FBRSL1 ERC1 FLYWCH1 MARF1 PTPN23 ANKH SPARC NATD1 ZNF777 LRRC18 FERMT2 TAOK2 ZNF628 PHLDB1 AGFG1 USP24 PPRC1 ACVR1 THRA BMERB1 AHCYL1 USP12 TNS1
FBLIM1 PKD1P6 BBS5 HSPG2 CTIF SMCR8 VIM ENG EP300 RTEL1-TNFRSF6B VPS13D SUN1 PLPP3 DLC1 EHD2 LARP1 SASH1 WLS POGLUT3 DVL3 HELZ2 REV1 ITGA10 STRN4 IQCJ-SCHIP1
SORBS3 CLSTN1 CLIP1 DKK3 RBPMS ITPRIP NACAD ASPH SLC12A4 SETD5 TRPC1 TNRC6A EP400 PRAG1 LAMA5 SCHIP1 MEDAG HNRNPA1P49 MYO1C FIBCD1 EPHA2 OLFML3 OLFML1 PDLIM7 KIF1B
